Gene list: Colon Colo-205 BTO:0000179 P002527-1
Species: Homo sapiens
Database: Enrichr library ProteomicsDB 2020
Set type: proteins with high abundance in a cell line or tissue by mass spectrometry
Resource: https://www.proteomicsdb.org/

Genes (252):
AACS, ACADVL, ACOT11, ACSL5, ACY3, ADAT1, AHCY, AHDC1, AHSG, AKR1C2, AKR1C3, AKR1D1, AKR7A3, ALDH1A1, ALDH3A1, ALG5, ANP32A, ANP32B, ANXA3, ANXA4, ARFIP2, ARHGAP26, ARHGAP39, ARHGEF10L, ARHGEF16,
ARID5B, ASPDH, ATP10B, BARD1, BCAS1, BCOR, BKGD, BUB3, C9orf43, CALR, CAMSAP3, CANX, CAPZA2, CASK, CASZ1, CBFA2T2, CC2D1A, CCDC102A, CD68, CHMP4B, CLDN4, CLN5, CLYBL, COASY, COG2,
COG3, COPB1, COPG1, CRYL1, CS, CSPP1, CTNNA1, CTNNB1, CTSB, CTSD, CYP27A1, DDOST, DIS3, DNAJB1, DNAJC15, DNAJC3, DTX2, ECH1, EFHD2, EHHADH, EIF2S2, EPB41L1, EPC1, EPCAM, EPHB2,
ERAP1, ERO1A, ERP44, ESD, ETFA, ETFB, EVI5, EXOC6, FAAH2, FAAP100, FBXO11, FCER1G, FERMT1, FLAD1, FOXP4, GALK2, GALM, GALNS, GALNT3, GALNT5, GART, GCLC, GDI2, GFPT1, GLO1,
GMDS, GNPDA1, GPA33, GPX2, GTF2IRD1, HBS1L, HDAC4, HGD, HGFAC, HKDC1, HMGB1, HMGB2, HMGCS2, HSDL2, HSP90AA1, HSP90B1, HSPA12A, HSPA8, HSPH1, HTATIP2, HYOU1, IDH1, IDH2, IMPA2, IPO5,
ITGA6, ITGB4, ITGB8, ITM2B, KDM6A, KIF13A, KLK6, KPNA2, KPNA4, LAD1, LARP6, LATS1, LDHA, LGALS4, LIN7C, LMAN2, LMTK2, LPCAT1, LRRC58, LYST, MACC1, MANSC1, MAPRE1, MBNL2, MCTP1,
MDH1, MIPEP, MPST, MUC13, NAP1L4, NAPRT, NDEL1, NDRG2, NEFM, NQO1, NSFL1C, NT5C2, NUCB2, OLA1, OSBP, OSBPL5, P4HB, PA2G4, PARK7, PCK1, PCNA, PDIA3, PDIA4, PDXDC1, PEDS1,
PGD, PHF12, PHF21A, PKM, PLIN2, PLS1, PLXNA2, PNMA2, POLI, PPA1, PPP1CB, PTGR1, PTMA, RAB10, RAB11A, RAB25, RDH10, REEP6, REST, RFK, RGL2, RPRD1B, RRM1, RTN1, SDCBP2,
SEC23B, SEC61A1, SENP6, SERPINB1, SERPINB5, SIK2, SLC1A5, SLC52A2, SNX14, SNX16, SORBS1, SORD, SPHK2, SREBF2, STARD13, SUCLA2, SUCLG1, SULT2B1, SUMF1, SUPT6H, SYNGR2, TALDO1, TBPL1, TBX3, TMED9,
TMT1B, TNRC18, TNRC6C, TNS4, TPCN1, TPPP3, TPT1, TRERF1, TSPAN8, TST, TTC21B, TTC39B, TTLL12, TUBB4A, TUBB4B, UBE2V1, UCHL3, UGDH, UGT1A6, UGT8, USH1C, USP40, VDAC1, VIL1, VMP1,
YWHAZ, ZBTB2
